Organism: Mus musculus (genes given as human orthologs)
Source: Harmonizome dataset MPO Gene-Phenotype Associations
Set type: phenotype
Association: gene-phenotype associations from phenotyping studies of knockout mice
Measurement: association by various assays depending on phenotype

Genes (96):
ACHE AGRN AGTPBP1 AKT1 ALPL ARAF ARHGAP10 ARHGDIA ARX BCAT2 BTD CACNA1A CCR10 CDK5 CDON CHKB CHRNE CHSY1 CISD2 CLCN1 CNTN1 CNTNAP1 COL4A1 CTSF CYCS
DAB1 DBI DHCR7 DOCK3 DST EEF1A2 EGR2 FGF14 GABBR1 GABPB1 GAL3ST1 GALC GAN GNAS GRIA2 GRM1 HOXC13 HSD11B2 ILF3 ITPR1 KCNB2 KCNJ10 KEL KIF14 KIFAP3
LAMC1 LHX6 LTN1 LYST MAD2L2 MAF MCOLN1 MET MIR205 MPZ NDRG1 NOVA1 PI4K2A PLP1 PSAP PURA QKI SALL3 SCN8A SEMA3A SLC12A2 SLC12A6 SLC17A5 SLC30A5 SMAP1
SMN1 SNRPN SOD2 SPART SPTBN4 SYNE1 SYNGAP1 SYNJ1 TH TK2 TNS1 TP63 TPH2 TPP1 TRAK1 TRIM32 UNC13A UNC79 USP14 WASF1 ZMPSTE24

Set: weakness
state of being infirm or less strong than normal (Mammalian Phenotype Ontology, MP_0000746)
Link: http://www.informatics.jax.org/searches/Phat.cgi?id=MP:0000746
